Organism: Homo sapiens
Source: Enrichr library Disease Signatures from GEO up 2014
Set type: genes differentially expressed in disease samples or models against controls
Resource: http://www.ncbi.nlm.nih.gov/geo/

Genes (300):
ABCB1, ABCG5, ABHD5, ACAT1, ACIN1, ACOD1, ACY3, ADD2, ADH1A, ADH1B, AKAP10, AKAP14, ALX4, ANAPC7, APEX1, ARAF, ARFGAP3, ARFIP1, ARHGAP18, ARPP21, ARRDC1, ARRDC4, ASH2L, ATF4, ATG3,
ATP8B1, AUP1, BDKRB2, BIVM, BRIP1, C18ORF21, C6orf136, CAPNS2, CCDC85B, CCDC88C, CCL7, CCT8, CD68, CDK5R2, CDT1, CEPT1, CHAF1B, CHCHD3, CHPF, CHRNG, CIB2, CITED4, CLMP, CLPX, CMTM2,
COL24A1, COMMD10, COPE, CPLANE2, CPLX2, CRYBA4, CSTA, CTSF, CYB5A, CYRIB, CYSLTR1, DCTN4, DENND1B, DHX30, DNA2, DNAH2, DSCC1, EFHD2, EGR2, ELMO2, EMX2, EPN1, EPRS1, ERLIN2, ERRFI1,
EXOSC6, FABP4, FADS3, FAM13B, FAM174B, FAM199X, FAM81A, FAS, FBXL19, FEM1C, FGF16, FGF22, FLVCR2, FNIP2, FOXB1, FOXP4, FRS2, FSCB, FTL, FUBP1, FZD6, G3BP1, GALNT10, GALNT17, GALNT9,
GANAB, GGNBP2, GIGYF1, GK, GLRA4, GNE, GPAA1, GRID2, GRPEL2, GSTK1, H1-10, H1-2, H3C7, H6PD, HLA-DRB5, HOXB6, HOXB7, HRH3, IFNG, IFT56, IGFBP5, IMMP1L, IMPDH1, INCENP, IQCF1,
ISL1, ITFG1, ITGAL, ITPR1, KCNJ3, KLF7, KLHL13, KLHL17, KLHL27, KMT5A, KPTN, KRT86, LAMA5, LAMB3, LANCL1, LARP1B, LARS2, LEPR, LIG3, LIMA1, LMX1B, LOC100131508, LOC100287846, LOC728147, LOX,
LPAR1, LPCAT3, LRRC27, LRRK1, LTB, LTV1, MAGED2, MAGIX, MAP4K1, MCOLN3, MED14, MED30, MOGS, MON2, MORC3, MOSPD2, MPDU1, MRPL43, MRPS10, MRPS26, MT1H, MYOT, MYT1L, NACA, NACC2,
NCK2, NDUFV3, NECTIN3, NEURL3, NFE2L2, NKX3-1, NOC4L, NOD1, NOSTRIN, NR1H2, NR5A2, NSF, NTRK1, OR10Z1, OSGIN2, OTOG, PA2G4, PALS2, PAX2, PBLD, PCMT1, PCNX4, PDIA5, PIK3R1, PIK3R3,
PLIN2, PLPP5, PLSCR1, PLXDC2, PMPCA, POLR2B, POLR2C, POU2F2, PPP1R9A, PPP2R5D, PRDX1, PRDX2, PRELID3B, PRR4, PYY, RAI14, RBPMS, RND1, RNF32, RNF7, RPAIN, RPF1, RPL3L, RPUSD2, RSPH9,
RSPO2, RUVBL1, S100A6, SALL3, SEC14L2, SEC24D, SEH1L, SEMA5A, SEPTIN14, SETMAR, SH3RF1, SLC18A2, SLC22A14, SLC25A13, SLC35B1, SLC35E4, SLC35F4, SLC39A6, SLCO2A1, SLFN12L, SMC6, SMOX, SNAPC5, SNCB, SOCS5,
SOX1, SP1, SPAG1, SRPX2, ST13, ST6GALNAC5, STAC, STX11, STXBP5L, TAC3, TAPBP, TAS1R3, TBX1, TCF3, TDP1, THBD, TJP1, TLR2, TMEM14A, TMEM60, TMPRSS2, TNNI3K, TOX2, TRIM9, TRIP6,
TSEN2, TST, TTC21A, TXNL4A, TYW2, UBE2A, UBE2L3, UBE2V1, UBR3, UGT1A8, UNC45A, UQCRHL, USP21, VANGL2, VPS13D, WT1, ZFP1, ZNF160, ZNF24, ZNF398, ZNF440, ZNF524, ZNF568, ZNF649, ZNF791

Gene set: Whipple's Disease GSE16180
Study: GSE16180
